Silver-Russell Syndrome 1
Homo sapiens, Rat Genome Database disease ontology annotations

Clinically heterogeneous condition characterized by severe intrauterine growth retardation, poor postnatal growth, craniofacial features such as a triangular shaped face and a broad forehead, body asymmetry, and a variety of minor malformations. Hypomethylation at distal chromosome 11p15 (ICR1) represents a major cause of the disorder.

Identifier: DOID:9007070
Synonyms: SRS1
Parent terms: is a Silver-Russell syndrome
Evidence codes: IAGP association of genotype and phenotype

Genes annotated directly (2):
- DLK1 (delta like non-canonical Notch ligand 1): IAGP from ClinVar
- H19 (H19 imprinted maternally expressed transcript): IAGP from OMIM
